Organism: Mus musculus
Source: miEAA, miRWalk GO mature

microRNAs (1):
mmu-miR-181a-5p

microRNA set: GO0051973 positive regulation of telomerase activity
